Organism: Homo sapiens
Source: Enrichr library Rummagene signatures
Set type: gene sets mined from supplementary tables of open-access papers
Resource: https://rummagene.com/

Labelled down (17):
ACLY ARHGEF9 ATP2B2 ATP6AP2 DNM3 EIF2S1 GAPDH GNB1 MED7 NUP50 PFKP PRKACB PSMC1 PSMD14 SLC25A4 UQCRB YWHAZ

Gene set: PMC7674452-41598 2020 76891 MOESM1 ESM.xlsx-Enrichment Down-Reg genes-Unnamed 26
Study: PMC7674452
